iron ion binding
Xenopus laevis, Gene Ontology annotations

Binding to an iron (Fe) ion.

Identifier: GO:0005506
Synonyms: iron binding
Parent terms: is a transition metal ion binding
Child terms with annotated genes: ferrous iron binding (3); ferric iron binding (6)
Aspect: molecular function
Evidence codes: IEA electronic annotation; ISS sequence or structural similarity

Genes annotated directly (2):
- dohh.L (deoxyhypusine hydroxylase L homeolog): enables, ISS
- fbxl5.L (F-box and leucine-rich repeat protein 5 L homeolog): enables, ISS

Genes annotated directly: enables, IEA (142):
iscu.L fa2h.S cyp26a1.L cyp8b1.S cdo1.S p3h2.S iscu.S p4ha1.S cyp2a6.9.L plod2.S nfu1.S cyp24a1.L msmo1.L cyp2k4.4.L p4ha2.S tbxas1.L cyp4b1.5.L ogfod2.L cyp51a1.L tmlhe.L cyp2a6.4.L cyp46a1.3.L plod1.S cyp2a6.2.L XB5761350.S
gby.L miox.S cyp2f1l.L ptgis.L cyp2a6.13.L cyp2a6.2.S cyp27b1.S cyp1b1.L miox.L cyp3a4.L hba4.S ogfod1.L cyp2a6.3.L cyp4b1.6.L egln2.L cyp46a1.L cyp2u1.L XB5848842.L aox3.L cyp2a6.7.L msmo1.S cyp2a6.10.L cyp4v2.L p3h1.L cyp2k4.S
cyp21a2.L cyp26b1.S cyp2f1.S cyp26a1.S adi1.L p4htm.S plod2.L hba-l5.L hba3.L XB5761350.L cyp4b1.3.L cyp27c1.S cyp7a1.S cyp1b1.S ch25h.S cyp3a5.L ppef1.L cyp26c1.L faxdc2.L cyp2a6.11.S cyp7b1.L cyp2a6.S cyp2w1l.L egln3.S cyp11a1.S
sc5d.L cyp4b1.L cyp2j6.S cyp2j6l.L cyp4b1.4.L cyp2r1.L cygb.S cyp2a6.5.L fa2h.L cyp2c8.2.L cyp27a1.L aox1.S cyp46a1.2.L cyp2d6.S pah.L egln1.S cyp1a1.L cyp4f2.L p4ha2.L egln3.L riox1.L cyp2a6.8.L cyp17a1.L tmlhe.S ogfod3.L
cyp1a1.S cyp3a4.2.L th.S p3h2.L p4htm.L alox12b.S bbox1.S tph1.L cyp2r1.S cyp4b1.2.L pah.S p4ha1.L cyp2a6.11.L cyp51a1.S cygb.L dop1a.L cyp27b1.L cyp27c1.L cdo1.L cyp8b1.2.L cyp20a1.L hbz.L cyp7a1.L sc5d.S XB5769266.L
haao.L cyp2b6.L hba2.L cyp19a1.L alox5.L XB5880541.S cyp2a6.L riox2.L cyp26c1.S XB5798854.L p3h3.S cyp4f22.S cyp26b1.L ch25h.L plod1.L cyp39a1.L plod3.L

Further genes annotated to more specific terms (6):
fth1.2.L fth1.L fth1.S fthi.S fxn.L MGC76132.L
